GO term: nitric oxide biosynthetic process
Species: Danio rerio
Database: Gene Ontology annotations
Description: The chemical reactions and pathways resulting in the formation of nitric oxide, nitrogen monoxide (NO), a colorless gas only slightly soluble in water.
Identifier: GO:0006809
Synonyms: nitric oxide anabolism; nitric oxide biosynthesis; nitric oxide formation; nitric oxide synthesis
Parent terms: is a biosynthetic process; is a nitric oxide metabolic process
Aspect: biological process
Evidence codes: IBA biological aspect of ancestor; IEA electronic annotation; IMP mutant phenotype; ISS sequence or structural similarity

Genes annotated directly (4):
- nos1 (nitric oxide synthase 1 (neuronal)): involved in, IEA; IBA
- klf2a (KLF transcription factor 2a): acts upstream of or within, IMP PMID:21849483
- slc7a6 (solute carrier family 7 member 6): involved in, ISS
- porb (P450 (cytochrome) oxidoreductase b): involved in, IBA
